GO term: acid phosphatase activity
Species: Homo sapiens
Database: Gene Ontology annotations
Description: Catalysis of the reaction: an orthophosphoric monoester + H2O = an alcohol + phosphate, with an acid pH optimum.
Identifier: GO:0003993
Parent terms: is a phosphatase activity
Aspect: molecular function
Evidence codes: IBA biological aspect of ancestor; IDA direct assay; IEA electronic annotation; IMP mutant phenotype; TAS traceable author statement

Genes annotated directly (7):
- ACP7 (acid phosphatase 7, tartrate resistant (putative)): enables, IEA
- ACP3 (acid phosphatase 3): enables, IDA PMID:10506173; IMP PMID:8132635; IEA; IBA
- MDP1 (magnesium dependent phosphatase 1): enables, IBA
- ACP5 (acid phosphatase 5, tartrate resistant): enables, IDA PMID:2775236; TAS PMID:8359686; IEA; IBA
- ACP4 (acid phosphatase 4): enables, IBA
- ACP2 (acid phosphatase 2, lysosomal): enables, IDA PMID:3191910; TAS PMID:3191910; IDA PMID:6090300; IEA; 1 more
- ACP1 (acid phosphatase 1): enables, IDA (has input 4-nitrophenyl phosphate; has output 4-nitrophenol) PMID:10336608; TAS PMID:1587862; IDA (has input 4-nitrophenyl phosphate; has output 4-nitrophenol) PMID:9038134; IDA (has input 4-nitrophenyl phosphate; has output 4-nitrophenol) PMID:9705307; 1 more

Shown not to apply (1):
- ACP1 : enables, IDA PMID:10336608

Complexes and other annotated entities (1):
- Prostatic acid phosphatase complex: enables, IDA PMID:8132635
